muscle attachment (GO:0016203)
Danio rerio, FishEnrichr library GO Biological Process GeneRIF Predicted zscore

Set type: genes predicted for the term from their co-expression with genes already linked to it

Genes (104):
col18a1a ephb4b tgfb3 nppa creb3l2 fbn3 igf2bp1 plod1a notch3 amotl2a plxnb2a.1 col1a1b smo ybx1 net1 smyd1b mmp2 gas6 epha4a fgf3 vdac2 col2a1b boc myh10 vclb
rapsn adgra2 col12a1b fzd2 tp53bp2a yap1 ngs pdgfra fgfr1a fras1 frem3 dlx3b fzd7a col12a1a frem1b ism1 macf1a mdka fgfr2 lrrc39 myo1cb mmp14a hspb7 smyhc1 gli2a
col4a5 tpm4a jam3b ackr3b wnt5b cemip2 foxc1b ppp2r3a trim63a sox9a cdh2 mef2ca gli2b hgfa lum cav1 actn2b gli1 dtnba dusp6 lamb1a rock2a dmd fgfrl1a chrnd
stac3 gpc4 inppl1a hsp90aa1.1 meis1b ajuba ldb3a dlx5a col11a2 pcdh18b hmcn2 mical2a pax9 cdon col1a1a wls hapln1a hspg2 col4a6 mylpfa zeb1b smad1 itgb1a itga8 atp2a1
cav3 akt2 msrb3 sparc
